Organism: Mus musculus
Source: miEAA, miRWalk Pathways mature

microRNAs (20):
mmu-miR-301b-3p, mmu-miR-34b-5p, mmu-miR-9-5p, mmu-miR-7b-5p, mmu-miR-425-5p, mmu-miR-24-3p, mmu-miR-136-5p, mmu-miR-297a-5p, mmu-miR-758-3p, mmu-miR-15a-5p, mmu-miR-30e-5p, mmu-miR-19b-3p, mmu-miR-362-5p, mmu-miR-17-5p, mmu-miR-124-3p, mmu-miR-181a-5p, mmu-miR-324-3p, mmu-miR-340-5p, mmu-miR-26a-5p, mmu-miR-149-5p

microRNA set: mmu00600 Sphingolipid metabolism
